Relations of Homo sapiens EIF2B5 in curated interaction databases, through Pathway Commons

EIF2B5 interacts with ABCB10 (BioGRID) [PMID 33961781]; APEX1 (BioGRID) [PMID 28986522]; APP (BioGRID) [PMID 21832049]; ARSF (BioGRID) [PMID 33961781]; ASH1L (BioGRID) [PMID 33961781]; ASPM (BioGRID) [PMID 33961781]; ATAD3B (BioGRID) [PMID 33961781]; ATG16L1 (BioGRID) [PMID 30196744]; B3GALT6 (BioGRID) [PMID 33961781]; BCAR1 (BioGRID) [PMID 33001583]; BTC (BioGRID) [PMID 33961781]; BTNL9 (BioGRID) [PMID 33961781]; C3orf18 (BioGRID) [PMID 33961781]; C9orf78 (BioGRID) [PMID 35241646]; CA14 (IntAct/BioGRID) [PMID 26186194, 28514442, 33961781]; CACNG4 (BioGRID) [PMID 33961781]; CAMSAP2 (BioGRID) [PMID 33961781]; CCNF (BioGRID) [PMID 36114006]; CD226 (BioGRID) [PMID 33961781]; CD40 (BioGRID) [PMID 33961781]; CD68 (BioGRID) [PMID 26186194, 33961781]; CD70 (BioGRID) [PMID 33961781]; CD74 (IntAct/BioGRID) [PMID 30833792]; CDK5RAP2 (IntAct) [PMID 35709258]; CEP78 (BioGRID) [PMID 33961781].
EIF2B5 interacts with CHMP2A (IntAct/BioGRID/HPRD) [PMID 16730941]; CHSY1 (BioGRID) [PMID 33961781]; CLEC2B (BioGRID) [PMID 33961781]; CLEC4A (BioGRID) [PMID 33961781]; COMTD1 (BioGRID) [PMID 26186194, 33961781]; CSNK1A1 (HPRD) [PMID 11500362]; CSNK2A1 (BioGRID/HPRD) [PMID 11500362, 35831314]; CSNK2A2 (HPRD) [PMID 11500362]; CUL3 (BioGRID) [PMID 35563538]; DCPS (BioGRID) [PMID 29478914]; DDRGK1 (BioGRID) [PMID 32807901]; DMAP1 (BioGRID) [PMID 35831314]; DYNC1H1 (IntAct) [PMID 32814053]; DYRK1A (BioGRID) [PMID 11311121]; DYRK2 (BioGRID) [PMID 11311121]; EFNB1 (BioGRID) [PMID 33961781]; EFNB2 (BioGRID) [PMID 26186194]; EGFR (BioGRID) [PMID 23956138, 24797263]; EIF2B1 (IntAct/BioGRID) [PMID 10858531, 17353931, 26344197, 27173435, 28514442, 29599245 and 3 more]; EIF2B2 (IntAct/BioGRID/HPRD) [PMID 10858531, 22939629, 26344197, 27173435, 28514442, 29599245 and 3 more]; EIF2B3 (IntAct/BioGRID) [PMID 10858531, 22939629, 26344197, 29599245, 31048492, 33961781 and 1 more]; EIF2B4 (IntAct/BioGRID) [PMID 10858531, 22939629, 26344197, 27173435, 29599245, 31048492 and 2 more]; EIF2S1 (IntAct) [PMID 31048492]; EIF2S2 (HPRD) [PMID 9446619]; EIF2S3 (IntAct/BioGRID) [PMID 31048492, 35271311].
EIF2B5 interacts with EIF3I (BioGRID) [PMID 26344197]; EIF3K (BioGRID) [PMID 26344197]; EIF3L (BioGRID) [PMID 26344197]; EIF4G3 (BioGRID) [PMID 26344197]; ENTPD2 (BioGRID) [PMID 33961781]; EPHA1 (IntAct/BioGRID) [PMID 28514442, 33961781]; EXOG (BioGRID) [PMID 33961781]; FAM174A (BioGRID) [PMID 33961781]; FAM210A (BioGRID) [PMID 33961781]; FAM210B (BioGRID) [PMID 33961781]; FBXW7 (BioGRID) [PMID 33658012]; FFAR1 (BioGRID) [PMID 33961781]; FGF14 (BioGRID) [PMID 33961781]; FRAT1 (IntAct) [PMID 10481074]; FZD10 (IntAct/BioGRID) [PMID 28514442, 33961781]; GLG1 (BioGRID) [PMID 33961781]; GMPPA (BioGRID) [PMID 33961781]; GMPPB (BioGRID) [PMID 33961781]; GOLIM4 (BioGRID) [PMID 33961781]; GPR17 (BioGRID) [PMID 33961781]; GPR183 (IntAct/BioGRID) [PMID 26186194, 28514442, 33961781]; GPR45 (BioGRID) [PMID 33961781]; GSK3A (HPRD) [PMID 11500362]; GSK3B (IntAct/BioGRID/HPRD) [PMID 10481074, 11311121, 11500362]; GYPB (IntAct/BioGRID) [PMID 28514442, 33961781].
EIF2B5 interacts with HTRA4 (IntAct/BioGRID) [PMID 31470122]; IGSF8 (BioGRID) [PMID 26186194, 33961781]; ILVBL (IntAct/BioGRID) [PMID 28514442, 33961781]; INCENP (BioGRID) [PMID 33961781]; IQCB1 (BioGRID) [PMID 33961781]; ITFG1 (BioGRID) [PMID 25437307]; IVL (BioGRID) [PMID 33961781]; JPH1 (BioGRID) [PMID 33961781]; JUN (IntAct) [PMID 25609649]; KCNN4 (BioGRID) [PMID 33961781]; KIF20A (BioGRID) [PMID 33961781]; KLK6 (IntAct) [PMID 32814053]; LETMD1 (BioGRID) [PMID 33961781]; LGALS7 (BioGRID) [PMID 33961781]; LGALS7B (BioGRID) [PMID 33961781]; LMBR1L (BioGRID) [PMID 31073040]; LRRC59 (BioGRID) [PMID 32788342]; LRRK2 (IntAct) [PMID 31046837]; MAP7D1 (BioGRID) [PMID 33961781]; MAP7D2 (BioGRID) [PMID 33961781]; MAPT (IntAct) [PMID 35063084]; MCM10 (BioGRID) [PMID 33961781]; MGME1 (BioGRID) [PMID 33961781]; MICU1 (BioGRID) [PMID 33961781]; MIS18BP1 (BioGRID) [PMID 33961781].
EIF2B5 interacts with MVP (BioGRID) [PMID 35831314]; MYC (BioGRID) [PMID 29467282]; MYO5A (BioGRID) [PMID 33961781]; MYO5C (BioGRID) [PMID 33961781]; MYO9B (BioGRID) [PMID 33961781]; NECTIN4 (BioGRID) [PMID 33961781]; NTRK1 (BioGRID) [PMID 25921289]; OPN3 (IntAct/BioGRID) [PMID 26186194, 28514442, 33961781]; OSBPL8 (BioGRID) [PMID 33961781]; P2RX4 (IntAct/BioGRID) [PMID 26186194, 28514442, 33961781]; P2RY6 (IntAct/BioGRID) [PMID 30833792]; PACC1 (IntAct/BioGRID) [PMID 28514442, 33961781]; PCDH9 (BioGRID) [PMID 33961781]; PEX10 (BioGRID) [PMID 33961781]; PHLDB3 (BioGRID) [PMID 33961781]; PIN4 (BioGRID) [PMID 35271311]; PIP4P1 (BioGRID) [PMID 33961781]; PIP4P2 (BioGRID) [PMID 33961781]; PLD1 (BioGRID) [PMID 33961781]; PLEKHA4 (BioGRID) [PMID 31091453]; PNKD (BioGRID) [PMID 26186194]; POF1B (BioGRID) [PMID 33961781]; PRKN (BioGRID) [PMID 35256949, 35509820]; PRNP (BioGRID) [PMID 36543142]; PTAFR (BioGRID) [PMID 33961781].
EIF2B5 interacts with PTGER3 (IntAct/BioGRID) [PMID 26186194, 28514442, 33961781]; RPS16 (BioGRID) [PMID 35271311]; S100A9 (BioGRID) [PMID 33961781]; S1PR4 (BioGRID) [PMID 33961781]; SEC62 (BioGRID) [PMID 33961781]; SGPL1 (BioGRID) [PMID 33961781]; SIGLECL1 (IntAct/BioGRID) [PMID 28514442, 33961781]; SLC15A3 (IntAct/BioGRID) [PMID 30833792]; SLC27A4 (BioGRID) [PMID 33961781]; SMDT1 (IntAct/BioGRID) [PMID 27173435]; SPN (BioGRID) [PMID 26186194, 33961781]; STAU1 (BioGRID) [PMID 30948266]; STX11 (IntAct/BioGRID) [PMID 32296183, 33961781]; STX12 (IntAct/BioGRID) [PMID 26186194, 28514442, 33961781]; STX8 (BioGRID) [PMID 33961781]; SYT1 (IntAct/BioGRID) [PMID 28514442, 33961781]; SYT2 (BioGRID) [PMID 33961781]; TACR3 (BioGRID) [PMID 33961781]; TACSTD2 (BioGRID) [PMID 33961781]; TCOF1 (BioGRID) [PMID 35831314]; TIPARP (BioGRID) [PMID 35439318]; TMEM192 (BioGRID) [PMID 33961781]; TNFSF13B (IntAct/BioGRID) [PMID 30833792]; TNFSF14 (BioGRID) [PMID 33961781]; TPST2 (BioGRID) [PMID 33961781].
EIF2B5 interacts with TRIM25 (BioGRID) [PMID 29117863]; TRIM67 (BioGRID) [PMID 36215168]; TRPM7 (BioGRID) [PMID 33961781]; TTC3 (BioGRID) [PMID 33961781]; TVP23C (BioGRID) [PMID 33961781]; UNC93B1 (IntAct/BioGRID) [PMID 30833792]; UXS1 (IntAct/BioGRID) [PMID 28514442, 33961781]; VTI1B (IntAct/BioGRID) [PMID 26186194, 28514442, 33961781]; WDR5 (BioGRID) [PMID 33022573]; XPO1 (BioGRID) [PMID 26673895]; YME1L1 (BioGRID) [PMID 33961781]; ZNF445 (BioGRID) [PMID 33961781]; ZNF865 (BioGRID) [PMID 33961781]; ZRANB1 (BioGRID) [PMID 35944360].
EIF2B5 is in a complex with EIF2B1 (CORUM) [PMID 24532666]; EIF2B2 (CORUM) [PMID 24532666]; EIF2B3 (CORUM) [PMID 24532666]; EIF2B4 (CORUM) [PMID 24532666].